Gene list: PMC11003766__F5
Species: Homo sapiens
Database: Harmonizome dataset PFOCR Pathway Figure Associations 2024
Description: The BTN2A1-BTN3A1-BTN3A2 complex regulation (Pathway Figure Optical Character Recognition, )
Study: PMC11003766
Link: https://pfocr.wikipathways.org/figures/PMC11003766__F5.html
Set type: pathway
Association: protein-pathway associations extracted from figures in published literature
Measurement: association by literature curation

Genes (83):
- B4GALT2 (beta-1,4-galactosyltransferase 2)
- SLC35A1 (solute carrier family 35 member A1)
- STT3A (STT3 oligosaccharyltransferase complex catalytic subunit A)
- ALG3 (ALG3 alpha-1,3- mannosyltransferase)
- MGAT4C (MGAT4 family member C)
- IRF1 (interferon regulatory factor 1)
- HSPA9 (heat shock protein family A (Hsp70) member 9)
- NFU1 (NFU1 iron-sulfur cluster scaffold)
- GANAB (glucosidase II alpha subunit)
- FES (FES proto-oncogene, tyrosine kinase)
- MGAT3 (beta-1,4-mannosyl-glycoprotein 4-beta-N-acetylglucosaminyltransferase)
- GLRX5 (glutaredoxin 5)
- GMPPB (GDP-mannose pyrophosphorylase B)
- ABCB7 (ATP binding cassette subfamily B member 7)
- ALG13 (ALG13 UDP-N-acetylglucosaminyltransferase subunit)
- MAN1B1 (mannosidase alpha class 1B member 1)
- DPM1 (dolichyl-phosphate mannosyltransferase subunit 1, catalytic)
- HSCB (HscB mitochondrial iron-sulfur cluster cochaperone)
- DOLK (dolichol kinase)
- MAN1C1 (mannosidase alpha class 1C member 1)
- PMM2 (phosphomannomutase 2)
- MAN2A2 (mannosidase alpha class 2A member 2)
- B4GALT3 (beta-1,4-galactosyltransferase 3)
- MGAT4A (alpha-1,3-mannosyl-glycoprotein 4-beta-N-acetylglucosaminyltransferase A)
- MGAT5 (alpha-1,6-mannosylglycoprotein 6-beta-N-acetylglucosaminyltransferase)
- C2 (complement C2)
- MAN1A2 (mannosidase alpha class 1A member 2)
- ALG6 (ALG6 alpha-1,3-glucosyltransferase)
- NFS1 (NFS1 cysteine desulfurase)
- CIAO1 (cytosolic iron-sulfur assembly component 1)
- GMPPA (GDP-mannose pyrophosphorylase A)
- MGAT4B (alpha-1,3-mannosyl-glycoprotein 4-beta-N-acetylglucosaminyltransferase B)
- ALG10 (ALG10 alpha-1,2-glucosyltransferase)
- ZNF217 (zinc finger protein 217)
- C3 (complement C3)
- NUBP1 (NUBP iron-sulfur cluster assembly factor 1, cytosolic)
- MGAT5B (alpha-1,6-mannosylglycoprotein 6-beta-N-acetylglucosaminyltransferase B)
- NLRC5 (NLR family CARD domain containing 5)
- ALG8 (ALG8 alpha-1,3-glucosyltransferase)
- ALG9 (ALG9 alpha-1,2-mannosyltransferase)
- RPN1 (ribophorin I)
- BTN3A1 (butyrophilin subfamily 3 member A1)
- GPI (glucose-6-phosphate isomerase)
- CTBP1 (C-terminal binding protein 1)
- STT3B (STT3 oligosaccharyltransferase complex catalytic subunit B)
- RFT1 (RFT1 glycolipid translocator homolog)
- BTN2A1 (butyrophilin subfamily 2 member A1)
- MAN1A1 (mannosidase alpha class 1A member 1)
- B4GALT1 (beta-1,4-galactosyltransferase 1)
- ALG5 (ALG5 dolichyl-phosphate beta-glucosyltransferase)
- MPDU1 (mannose-P-dolichol utilization defect 1)
- NANP (N-acetylneuraminic acid phosphatase)
- NANS (N-acetylneuraminate synthase)
- MGAT1 (alpha-1,3-mannosyl-glycoprotein 2-beta-N-acetylglucosaminyltransferase)
- MGAT4D (MGAT4 family member D)
- DPM2 (dolichyl-phosphate mannosyltransferase subunit 2, regulatory)
- RER1 (retention in endoplasmic reticulum sorting receptor 1)
- MAN2A1 (mannosidase alpha class 2A member 1)
- DAD1 (defender against cell death 1)
- FDXR (ferredoxin reductase)
- NARF (nuclear prelamin A recognition factor)
- SRD5A3 (steroid 5 alpha-reductase 3)
- RUNX1 (RUNX family transcription factor 1)
- ST6GAL2 (ST6 beta-galactoside alpha-2,6-sialyltransferase 2)
- TUSC3 (tumor suppressor candidate 3)
- DPAGT1 (dolichyl-phosphate N-acetylglucosaminephosphotransferase 1)
- FXN (frataxin)
- RPN2 (ribophorin II)
- GNE (glucosamine (UDP-N-acetyl)-2-epimerase/N-acetylmannosamine kinase)
- DDOST (dolichyl-diphosphooligosaccharide--protein glycosyltransferase non-catalytic subunit)
- FDX1 (ferredoxin 1)
- ALG1 (ALG1 chitobiosyldiphosphodolichol beta-mannosyltransferase)
- MPI (mannose phosphate isomerase)
- MGAT2 (alpha-1,6-mannosyl-glycoprotein 2-beta-N-acetylglucosaminyltransferase)
- DOLPP1 (dolichyldiphosphatase 1)
- BTN3A2 (butyrophilin subfamily 3 member A2)
- ALG12 (ALG12 alpha-1,6-mannosyltransferase)
- ST6GAL1 (ST6 beta-galactoside alpha-2,6-sialyltransferase 1)
- LYRM4 (LYR motif containing 4)
- ISCU (iron-sulfur cluster assembly enzyme)
- MOGS (mannosyl-oligosaccharide glucosidase)
- DPM3 (dolichyl-phosphate mannosyltransferase subunit 3, regulatory)
- CMAS (cytidine monophosphate N-acetylneuraminic acid synthetase)
